GOBP_REGULATION_OF_STEROID_METABOLIC_PROCESS
Mus musculus, MSigDB 2026.2.Mm, GO biological process

regulation of steroid metabolic process

Exact source: GO:0019218

Members (128):
Lpcat3, Ch25h, Fmo5, Nr5a2, Malrd1, Serpina12, Gprc6a, Apoa1, Cga, Abcg1, Gnai1, Bglap2, Gpr146, Kpnb1, Scp2, Ces1g, Cmtm2a, Star, Aqp8, Kcnma1, Insig2, Agt, Acadl, Sf1, Abcg4,
Thrb, Ces1f, Npy1r, Rest, Cyp7a1, Nr3c1, Ggcx, Nfkb1, Por, Il1a, Fdps, Mc2r, Bmp5, Prox1, Igf1r, Ifng, Bmp2, Ephx2, Snai2, Apoe, Cyp17a1, Foxa2, Qki, Dgkq, Ces1a,
Paqr3, Arv1, Chlsn, Gnb3, Ces1e, H6pd, Sec14l2, Bglap, Apob, Clcn2, Fgfr4, Gh, Fgf15, Pck1, Lmf1, Stat5a, Akr1c18, Acadvl, Dgat2, Dkk3, Armc5, Mbtps1, Ttc39b, Abca2, Adora2b,
Scap, Fancd2os, Idi2, Ldlr, Srebf2, Mapk1, Erlin2, Prkg1, Ppargc1a, Srebf1, Agtr1b, Rorc, Stat5b, Sirt1, Pomc, Akt1, Stub1, Pde8b, Dhh, Mbtps2, Agtr1a, Igf1, Gal, Erlin1, Nr0b1,
Nr1d1, Marchf6, Bmp6, Lhcgr, Igfbp7, Fshb, Stard4, Pex2, Hrh1, Ddx20, Asah1, Atp1a1, Dhcr7, Gfi1, Rora, Creb1, Insig1, Tnf, Tspo, Lep, Igf2, Dkkl1, Wnt4, Dab2, Egr1,
Prkaca, Fgf1, Snai1
